Cell type: Lymphoid cell, Peripheral blood
Species: Homo sapiens
Database: CellMarker 2.0
Cell Ontology: CL:0001065
Papers: DNA Methylation Dynamics of Human Hematopoietic Stem Cell Differentiation. Cell stem cell 2016 (PMID 27867036) | Scalable, multimodal profiling of chromatin accessibility, gene expression and protein levels in single cells. Nature biotechnology 2021 (PMID 34083792)
Tissue: Peripheral blood
Condition: normal

Marker genes (5):
- CD19 (CD19 molecule): experiment (PMID 27867036)
- CD3: experiment (PMID 34083792)
- CD4 (CD4 molecule): experiment (PMID 34083792)
- CD8A (CD8 subunit alpha): reported as CD8; experiment (PMID 34083792)
- NCAM1 (neural cell adhesion molecule 1): reported as CD56; experiment (PMID 27867036)
